# Neurodegenerative Diseases

Organism: Homo sapiens
Source: Comparative Toxicogenomics Database

Marker or mechanism genes (39):
- AGPAT3 (1-acylglycerol-3-phosphate O-acyltransferase 3): PMID 15964507
- APP (amyloid beta precursor protein): PMID 16122394, 23541064
- ATXN1 (ataxin 1): PMID 28182653
- CRYAB (crystallin alpha B): PMID 15964507
- FTH1 (ferritin heavy chain 1): PMID 15964507
- FTL (ferritin light chain): PMID 15964507
- GIT2 (GIT ArfGAP 2): PMID 18514411
- GLAZ: PMID 28182653
- GPX3 (glutathione peroxidase 3): PMID 15964507
- GSR (glutathione-disulfide reductase): PMID 15964507
- GSTM1 (glutathione S-transferase mu 1): PMID 15964507
- GSTM2 (glutathione S-transferase mu 2): PMID 15964507
- GSTM4 (glutathione S-transferase mu 4): PMID 15964507
- GSTM5 (glutathione S-transferase mu 5): PMID 15964507
- GSTM6: PMID 15964507
- GSTO1 (glutathione S-transferase omega 1): PMID 15964507
- HCRT (hypocretin neuropeptide precursor): PMID 23246865
- HMOX1 (heme oxygenase 1): PMID 10942521, 12709579, 15964507
- IDO1 (indoleamine 2,3-dioxygenase 1): PMID 16365156
- IL6 (interleukin 6): PMID 12836160
- KYNU (kynureninase): PMID 16365156
- MAPT (microtubule associated protein tau): PMID 9789048
- MGST1 (microsomal glutathione S-transferase 1): PMID 15964507
- NGFR (nerve growth factor receptor): PMID 12097334
- PANK2 (pantothenate kinase 2): PMID 16450344, 17296847
- PDE8B (phosphodiesterase 8B): PMID 20085714
- PKD2 (polycystin 2, transient receptor potential cation channel): PMID 25013951
- PSEN1 (presenilin 1): PMID 23541064
- SELENOP (selenoprotein P): PMID 15964507
- SERPINA1 (serpin family A member 1): PMID 17659342
- SNCA (synuclein alpha): PMID 17296847, 18514411, 26075822
- SNF4AGAMMA: PMID 22266106
- SOD2 (superoxide dismutase 2): PMID 10942521, 12709579, 15964507
- SPMD1: PMID 28000031
- SPTAN1 (spectrin alpha, non-erythrocytic 1): PMID 25015659
- TARDBP (TAR DNA binding protein): PMID 33479441
- TBCD (tubulin folding cofactor D): PMID 27666370
- TTC19 (tetratricopeptide repeat domain 19): PMID 21278747
- VIM (vimentin): PMID 16831193

Therapeutic target genes (6):
- APOD (apolipoprotein D): PMID 18458334
- APPL1 (adaptor protein, phosphotyrosine interacting with PH domain and leucine zipper 1): PMID 22266106
- EPO (erythropoietin): PMID 15816862
- GDNF (glial cell derived neurotrophic factor): PMID 11592846
- NGF (nerve growth factor): PMID 24244623
- SIRT1 (sirtuin 1): PMID 17581637, 17652729

Identifier: MESH:D019636
